Organism: Canis lupus familiaris
Source: Gene Ontology annotations
Aspect: biological process
Evidence codes: IEA electronic annotation

Genes annotated directly (1):
- POU3F3 (POU class 3 homeobox 3): involved in, IEA

GO term: metanephric DCT cell differentiation
The process in which relatively unspecialized cells acquire specialized structural and/or functional features that characterize the distal convoluted tubule cells of the metanephros as it progresses from its formation to the mature state.
Identifier: GO:0072240
Synonyms: metanephric distal convoluted tubule cell differentiation
Parent terms: is a DCT cell differentiation; part of metanephric distal convoluted tubule development
